Acetylcholine regulates insulin secretion
Rattus norvegicus, Reactome, Enrichment Map gene sets

Identifier: 10185461
Note: members projected from human orthologs

Genes (9):
Gna11, Gna14, Gna15, Gnaq, Marcks, Plcb1, Plcb2, Plcb3, Prkca
